Buchnera aphidicola (Uroleucon rurale): curated Gene Ontology annotations
Source: UniProt-GOA
Evidence codes: ISS sequence or structural similarity

2-isopropylmalate synthase activity (molecular function, GO:0003852)
- leuA (2-isopropylmalate synthase): enables, ISS

ketol-acid reductoisomerase activity (molecular function, GO:0004455)
- ilvC (Ketol-acid reductoisomerase (NADP(+))): enables, ISS

cytoplasm (cellular component, GO:0005737)
- leuA: located in, ISS
